GO term: transition metal ion binding
Species: Sus scrofa
Database: Gene Ontology annotations
Description: Binding to a transition metal ions; a transition metal is an element whose atom has an incomplete d-subshell of extranuclear electrons, or which gives rise to a cation or cations with an incomplete d-subshell. Transition metals often have more than one valency state. Biologically relevant transition metals include vanadium, manganese, iron, copper, cobalt, nickel, molybdenum and silver.
Identifier: GO:0046914
Parent terms: is a metal ion binding
Child terms with annotated genes: iron ion binding (183); copper ion binding (45); zinc ion binding (703); nickel cation binding (4); manganese ion binding (49); molybdenum ion binding (4); mercury ion binding (2); cadmium ion binding (2); cobalt ion binding (2)
Aspect: molecular function
Further genes annotated only to more specific terms: 968
Evidence codes: IEA electronic annotation

Genes annotated directly: enables, IEA (17):
TCHHL1 APLP1 APP S100A5 S100A7 CRNN S100G APLP2 RPTN ALKBH8 LOC110260465 S100A2 TCHH A0A8D0STA6 S100A3 SNTN S100A4
